Organism: Pseudomonas aeruginosa PAO1
Source: Gene Ontology annotations
Aspect: molecular function
Evidence codes: IEA electronic annotation

Genes annotated directly (1):
- carB (carbamoyl phosphate synthase large subunit): enables, IEA

GO term: carbamoyl-phosphate synthase (ammonia) activity
Catalysis of the reaction: 2 ATP + hydrogencarbonate + NH4+ = 2 ADP + carbamoyl phosphate + 2 H+ + phosphate.
Identifier: GO:0004087
Synonyms: carbamoyl phosphate synthase (ammonia) activity
Parent terms: is a ligase activity, forming carbon-nitrogen bonds
